Gene list: Pancreas Development (GO:0031016)
Species: Homo sapiens
Database: Enrichr library GO Biological Process 2026
Set type: genes annotated to a Gene Ontology biological process
Resource: http://www.geneontology.org/

Genes (17):
- CCDC39 (coiled-coil domain 39 molecular ruler complex subunit)
- CCDC40 (coiled-coil domain 40 molecular ruler complex subunit)
- DNAAF1 (dynein axonemal assembly factor 1)
- FOXF1 (forkhead box F1)
- ILDR2 (immunoglobulin like domain containing receptor 2)
- ISL1 (ISL LIM homeobox 1)
- MET (MET proto-oncogene, receptor tyrosine kinase)
- NKX6-1 (NK6 homeobox 1)
- NPHP3 (nephrocystin 3)
- NR5A2 (nuclear receptor subfamily 5 group A member 2)
- PROX1 (prospero homeobox 1)
- PTF1A (pancreas associated transcription factor 1a)
- SELENOT (selenoprotein T)
- SRP54 (signal recognition particle 54)
- TCF7L2 (transcription factor 7 like 2)
- ZIC3 (Zic family zinc finger 3)
- ZNF808 (zinc finger protein 808)
